microRNA set: UNC45B
Species: Homo sapiens
Database: miEAA, miRTarBase mature

microRNAs (9):
- hsa-miR-3184-3p
- hsa-miR-324-3p
- hsa-miR-4668-5p
- hsa-miR-515-5p
- hsa-miR-519d-5p
- hsa-miR-519e-5p
- hsa-miR-5695
- hsa-miR-6845-3p
- hsa-miR-6895-3p
